Organism: Saccharomyces cerevisiae
Source: YeastEnrichr library PPI Hubs BioGRID 2018
Set type: interaction partners of the named gene

Genes (86):
FOL2 ISW1 SOD2 MKK2 DPB2 HHT2 ADR1 ORA1 RRP3 IDH1 NOG2 AVO1 LYS12 CPA2 STI1 ACC1 GAL7 PUP3 LRS4 PHO86 HHF1 FUN12 SLC1 HFL1 MTC5
PRE1 TLC1 ECM10 SIP1 MRE11 RSC1 CCR4 ATP3 ILV2 CCT5 PST2 YKU70 POR1 VMA8 DSS1 TSA2 HTA2 RFA2 NPA3 TPS1 DNL4 TEM1 ARO1 MET16 TFC7
HHF2 DHH1 YPR003C HTA1 YHR033W GPH1 RPN12 CMG1 SRP54 OYE2 CCT3 MRX1 PHO85 EST2 HHT1 PDE2 PDX1 DEF1 YBT1 HTB2 HTB1 CLU1 CVM2 YGR266W CMR1
LST8 COP1 RFA1 SIR4 APT1 NEJ1 EST1 PUF3 SLX1 LSC1 SIS1

Set: YKU80
